Gene list: PMC9245788-Suppl TableS3-S5.docx-2-IBM PM DM 1 DMPK
Species: Homo sapiens
Database: Enrichr library Rummagene kinases
Study: PMC9245788
Set type: gene sets mined from supplementary tables of open-access papers
Resource: https://rummagene.com/

Genes (200):
MFSD1 IFIT3 CBLB MYOF KPNA2 EHD4 MAFF SIGLEC1 CYLD MS4A4E CCL18 HLA-DMA GBP1 SP100 STAT6 CHRNA1 ICAM1 TMED9 PDXK CASP1 LCP2 IFIH1 IFITM1 ZC3HAV1 TMEM140
ANXA2 PARP12 PANX1 TPP1 PHLDA1 GADD45A ATP1B3 ITGB2 UBE2L6 VCAM1 NAGK STAB1 TNFRSF21 KIDINS220 RSAD2 PSME1 RAB31 CYBB PSMB9 IFI27L1 GBP3 FYN MIF LAP3 SLCO2B1
IER2 DDX39A TNFRSF10C CD163 PRUNE2 MYD88 PLSCR1 CD81 CCR1 PTPRC CTSS IGFBP4 GRN RBCK1 APOL2 RUBCN LGMN ARL4C S100A11 GCH1 ANXA2P2 TNFRSF1B JPT1 IRF1 FOLR2
VSIG4 NMI ANXA4 TNFAIP2 CCL3L3 ASNS IFITM3 PTBP1 SERPINB1 IFI27L2 SRPX CXCR4 SIGLECL1 FKBP11 CYP1B1 CXCL11 ORMDL2 S100A13 STAT1 CMTM6 CCL2 AKR1A1 MGAT2 PHF11 MS4A6A
CTSB IFI27 SLC38A1 HYOU1 SH3BP5 SIK1 PFKP CAP1 UCP2 MVP TIMP1 TNFAIP8 FOLR3 SAT1 LGALS3BP CD14 TGFBI PLXNB2 CCND3 RGS2 C1QB CLIC1 ACTN1 CD99 TAP1
PLEKHO1 IFI44 SHFL BAZ1A PLTP C1S SLC15A3 SLC7A1 TMSB10 MS4A6E SLC12A7 PPIB POSTN PLA2G2A LY96 APOL1 CD47 TDRD7 ADAR CCL3 SRGN SIGLEC24P BTG1 UGCG AIF1
IFI35 NECAP2 PYHIN1 HCLS1 TMEM50A CCL5 VAMP8 PSMB8 PDIA3 SAMSN1 B2M LAPTM5 ARF3 TNFRSF10B TYROBP CDC25B ARPC5 MX2 MS4A4A RGL1 MX1 CXCL9 GBP2 CD53 LOXL2
C1R JCHAIN CCL3L1 MYBPH TAPBP SERPING1 ADAP2 CKAP4 TNC LIPA DDX60 TMEM176B IRF9 CDKN1A CCL8 MNDA CXCL10 EZR TNFRSF10D TNFRSF10A ISG15 S100A6 BBLN TRIM38 C1QA
